Organism: Homo sapiens
Source: miEAA, NPInter precursor

microRNAs (3):
hsa-mir-222 hsa-mir-451a hsa-mir-150

microRNA set: RSRC2
